Organism: Homo sapiens
Source: GTRD 20.06 (part 18 of 18)
Method: at least one ChIP-seq meta-cluster of the factor in the promoter, -1000 to +100 bp from the transcription start site

Bound genes, continued:
ANKRD27, AC020558.1, CAPN1, DMD, ENSG00000165121, GABRP, AL591684.1, TOPORS, MIR3649, RPL7AP25, TAFA2, RNU6-663P, ENSG00000232389, ENSG00000235636, ENSG00000227383, IGLV3-15, OR2T12, ENSG00000237849, ZNF57, PARM1, AC018767.3, ENSG00000229938, VAX1, ENSG00000233827, H2AC17,
RNU6-864P, ENSG00000280212, ALPK1, OR4D7P, LRRC24, ENSG00000223514, AC015722.1, STK25, REXO2, ENSG00000236714, RNA5SP60, BX284656.2, LNPK, ENSG00000232474, PRODHLP, CNOT11, ENSG00000245768, RBM23, FSD1L, UQCRBP2, ENSG00000279672, AC244034.2, DPY19L3, SPMIP10, CTSC,
NEFM, HNRNPD, AL096814.1, RNA5SP282, GVINP1, ENSG00000233677, REL-DT, ENSG00000230571, MIR4655, RNU6-1180P, SLC30A6P1, P3H1, ZNF530, ENSG00000183432, SPINT2, ENSG00000279238, ENSG00000235619, ENSG00000231071, RNU6-94P, SMCR8, ENSG00000230458, SKI, ENSG00000229007, LINC00863, ACOXL-AS1,
DEFA6, AC067751.1, TEAD1, ENSG00000253605, OXLD1, MIR4734, RECK, MIR4274, SPRY1, SKOR1, AC144521.1, IQSEC3, HK3, ENSG00000280331, MIR4269, IKBKG, SNCG, NECAB3, ALOX15B, ENSG00000237301, ENSG00000279778, HIST2H3PS2, RNU6-1327P, TIMM8A, LOC112268411,
BANF1, ENSG00000258982, SLC45A2, FOXN3, RN7SL78P, ENSG00000235816, ENSG00000230061, RN7SL107P, ANKRD60, ENSG00000280446, RNA5SP396, ENSG00000214552, REEP4, TONSL, TXNDC8, AC113615.1, ZNF84-DT, VSTM1, SKAP1, LINC03133, ENSG00000283693, RHOJ, EXOSC8, LINC02722, ENSG00000237586,
TCF19, TUBAP2, ADIPOQ, AC105219.3, TSPAN14, AL512347.1, ILRUN-AS1, TRIM47, SUPT3H, YKT6, RPL17P5, ANKRD46, SPICP5, WT1, FCRLB, GMCL1P2, GID8, ELOVL6, AP003559.1, CWC22, BTG3-AS1, ENSG00000283187, GAS2L2, MIR582, ENSG00000234206,
ABHD12, AC092944.1, AC084819.1, ENSG00000254786, MIR6891, ENSG00000273961, ENSG00000229390, SNORD114-17, SNORA37, NOL4L-DT, PCDH9, ENSG00000225992, ENSG00000277922, ENSG00000229161, SMBD1P, RTKN2, ENSG00000279629, PLA2G4B, TP53INP1, KIAA1671-AS1, DUT, ARPC2, ENSG00000243583, LOC124902709, ENSG00000274381,
AF250324.1, ENSG00000279993, RPL23AP51, IDH3G, ENSG00000271423, WDR35-DT, PKHD1-AS1, HEXIM2-AS2, LINC01255, CDC42BPG, AC087242.1, OR2U1P, HTR6, DKK4, ENSG00000246451, LL22NC01-81G9.3, NCKAP5, AL157834.1, FSIP1, NMUR1, MAPRE1, MIR4448, ENSG00000224858, YME1L1, SEPTIN7P6,
SPATA31F3, ACSM2A, FBXO28, AL137802.2, LINC01228, AC005920.1, ZNF529, ENSG00000277072, ENSG00000253335, KRTDAP, LOC124904687, ENSG00000235088, MANBAL, KIF9, KRT89P, TTLL1-AS1, RNU6-733P, IFT74, CCDC87, TFE3, AC016550.3, MIR182, ENSG00000228903, MMP9, WSB1,
HMGN3-AS1, AP003498.1, CRCP, SIX4, ENSG00000271267, ENSG00000226863, SNORA70D, AF212831.1, GSKIP, BNIP3P8, RNU6-1115P, ATP11C, AC016885.2, H2BC27P, LRFN2, SNORA66, AC091849.2, ENSG00000252804, LINC02408, ENSG00000232718, LUC7L, MIR7152, ZSCAN25, LOC124900433, PARP3,
ENSG00000241499, IGHV3-64, ENOX2, POLR2F, LINC01231, AL807757.2, ADM2, HBM, DPY19L2P2, ENSG00000258633, ENSG00000233684, ENSG00000259773, MIR320B1, ENSG00000283236, MT1X, HHLA2, AL031722.1, UBE2CP2, H2BC13, CTSF, ENSG00000248128, AMZ1, CACNG4, TGFBR1, LRAT,
FAM120A, LRRC9, ENSG00000227711, WDR37, ENSG00000277966, AC112484.3, MIR6786, AC093689.1, LINC02366, AC090155.1, AC009803.3, ENSG00000279796, PCED1B, ENSG00000283198, AC068234.3, ENSG00000260641, TMEM18, TBCCD1, ENSG00000249495, RGCC, ENSG00000279322, ZBTB8A, ENSG00000278586, CALHM6, MIR4437,
AL445645.1, OBSCN, PSMD2, ADGRG3, ENSG00000256100, JARID2-AS1, NCSTN, AC008895.1, ITGA7, ENSG00000283366, ENSG00000229976, ENSG00000236445, LINC03063, GJD2, POLD4, CFTR-AS2, GDAP1, MIR3928, CSNK2A2IP, LOC124900425, ZBTB48, OR1Q1, PHAF1, ENSG00000278898, YAE1-DT,
ENSG00000278324, LOC107986375, THSD7A, ZBTB12, LINC01036, AC119396.1, RN7SL420P, FOXR2, TMEM74B, ENSG00000279203, GPAT3, ENSG00000223617, ZDHHC2, LARP1, RPL29P34, ENSG00000235347, LOC101927727, CDCA4P3, UXT-AS1, MTCYBP10, PRMT1, MOB4, NLGN2, TKTL2, ENSG00000271509,
ENSG00000225402, RPL41, RPL34-DT, TMEM150A, MIR8074, LINC00324, ENSG00000204060, ENSG00000258748, GPATCH4, LHX1, UBL5P1, HR, LOC100422548, LAMTOR5-AS1, ENSG00000227417, ABCB4, RN7SL255P, ENSG00000236121, ENSG00000279972, LINC02343, RNA5SP379, LOC730668, AP002802.1, ENSG00000251521, FUCA1,
ENSG00000204194, RETREG1, ENSG00000270654, ENSG00000236519, AC083862.2, CYP2R1, GLB1L2, ENOPH1, LAPTM5, AC099344.2, ENSG00000229282, RPL28P5, ENSG00000261774, PSD2, RRP15, ENSG00000228918, UBR3, ZNF382, GMPPB, OR14C36, MRNIP-DT, CKAP4, TRAJ25, TRIP12, ENSG00000226441,
MIR7153, AC083964.1, MIR139, USP50, TMEM51-AS2, MIR498, LINC03053, ENSG00000249002, ENSG00000232503, ABCA7, AC115622.1, RIMS3, ALOXE3, ENSG00000235683, TMEM106C, ENSG00000266604, LOC101927414, EGFL8, RN7SL188P, LACC1, SLC29A2, LOC440180, USB1, UBE2Q1-AS1, PPFIA2-AS1,
ENSG00000234811, AC092849.2, ENSG00000232059, LOC124900203, NIPSNAP1, RPL22P18, ENSG00000255138, LOC101927377, ENSG00000235957, KIAA1614, ENSG00000272455, NARS2-AS1, SSBL6P, CARHSP1-DT, HTR3B, LOC105369885, FRG2IP, ENSG00000282897, SNORA3B, ENSG00000257303, UBA6-DT, RN7SL375P, RPL3P4, PCDHGB6, SNORD88C,
RPS18P5, RNU6-194P, PRKAG2, ENSG00000250166, ENSG00000279742, ENSG00000261448, ENSG00000279209, MIR4733, IGKJ2, PGAM5, TSC22D1, PLA2G7, GGTA1, LINC02763, CCT3P1, ENSG00000276302, TOM1L2, HSPA5P1, TULP4, TMEM132D-AS1, ENSG00000241965, ARL9, ENSG00000227953, SNRPGP20, RWDD2A,
GDPGP1, ASCL1, AC108488.1, ADD3-AS1, ANKDD1A, MIR543, AC092125.1, ENSG00000239978, ENSG00000258373, AC109992.2, ENSG00000266885, TMEM121B, ZNF33A, ARSB, ENSG00000256044, ENSG00000234384, AC105345.1, KLRC3, AP001062.3, LOC105379100, ENSG00000251483, LOC100128906, RN7SL411P, HS3ST1, IGHV1-3,
ZNF121, SLC25A37, LARP1B, PRR11, ENSG00000268784, GRM6, IFT70B, RN7SKP298, KIN, ACOT7, FLAD1, CRB3P1, MRPS11, SNORD13P3, AGPS, AL592424.1, ENSG00000270711, B4GALNT3, ENSAP1, ENSG00000253465, ENSG00000232118, NIPAL3, ENSG00000256566, ENSG00000269476, C9orf72,
ENSG00000213740, ZNF221, ZNF665, AC083836.1, ENSG00000258645, ENSG00000259577, PELI1, RNU6-425P, PARAIL, GXYLT1P6, AL139316.1, ENSG00000235243, SMCP, ENSG00000248423, ZNF286A, LOC100419692, SLC36A3, ENSG00000267598, SNORD89, AC010731.2, LINC02833, ENSG00000264545, LOC100421173, GBP4, MIR562,
AC093766.1, ATP6V0E1P1, TCERG1L, APOL2, AL645465.1, ENSG00000233235, SLC19A3, ENSG00000257852, ENSG00000283277, CEACAM7, RRAGA, ENSG00000225521, ENSG00000281137, MTND4P25, IFNA14, MIR518E, KRT24, PRKRA, IFT88, CNN2P10, TM4SF1, CDK5R2, ENSG00000259304, ENSG00000257433, RN7SKP262,
AL080251.1, EFR3A, DDX42, RPL37P12, LOC124900429, RNU6-26P, BMP2, TMEM158, DHX35, IGLVI-70, GIN1, ENSG00000277764, MIR217, AC091185.1, IARS1, ANKRD31, EPB41L4A-DT, ENY2, NEK4P2, LOC124905951, AL162311.3, NAMPTP3, ENSG00000240666, CNRIP1, MIR1288,
TRAV25, SCAMP1-AS1, AP5S1, KLHL17, RN7SKP204, CNOT1, TMEM35A, TREX2, MCHR1, MSRB1, NYNRIN, LINC01370, MAGED2, ENSG00000273432, SAPCD2P4, RNA5SP418, FOXF2-DT, AL591178.1, LOC124900541, ENSG00000225674, MRPS9-AS1, FNIP2, AC104117.3, AC098798.1, RCE1,
KPNA6, FABP5, AP001107.5, RNU6-1256P, AC011337.1, ENSG00000182565, AC007552.2, CASP6, GPR87, NDUFB4P6, RNA5SP394, ENSG00000265136, MIR5707, TRIP6, MTND1P6, XXYLT1-AS2, C10orf53, CLPSL1, SNRNP40, AKAP1-DT, CERT1, KIAA0319L, ENSG00000234688, SYCE1L, AL121885.3,
SYNGR3, IGHV1-67, TAPBPL, RNU6-199P, AL360012.1, TMEM265, ENSG00000229440, ENSG00000227398, ZNF365, ENSG00000258726, OLR1, ENSG00000259646, LOC101929566, LINC01300, BNIP3P20, ENSG00000236388, PSMA3-AS1, ZBTB32, ENSG00000219653, VDAC3, NCAPD2, ENSG00000279237, FAM117B, AC008525.2, AC002456.1,
ENSG00000267417, IK, ENSG00000245156, POTEC, RNU4-56P, RPS18P2, RPL6P18, IGFL2-AS1, LOC105379340, ARHGEF26, MIR6819, ETS2, IPO9-AS1, NME8, AC006249.1, ENSG00000213300, EEF1A1P39, ENSG00000235040, PTCH2, AC021678.2, TTC9B, RPL12, NEK4P1, MARK2P5, ENSG00000204110,
ENSG00000200131, FAM50A, TAC3, SPPL3P1, ALG3, AC084024.3, Z97653.1, PRG4, RBM46, ENSG00000251458, SKA1, PGAP1, MORN3, CATSPER3, FANK1-AS1, PPP1CB, AL136984.1, RNU6-1021P, MYL12A, SLC36A4, RF02164, AC004584.3, FGD5, GNAS, AC008147.1,
LCE4A, ENSG00000244560, AC027279.1, ELP4, PLEKHG4B, ENSG00000234281, MRPL42P6, ENSG00000213959, MIR521-1, ENSG00000279829, SPATA2, SYT10, ENSG00000223595, ENSG00000259296, PCSK2, TMEM63C, NDUFS3, ECI2-DT, PTPRT-AS1, AP006748.1, ENSG00000235513, ENSG00000272693, KLF4, SOCS5P5, SAA2,
SMC6, ENSG00000255022, LNCPOIR, GRP, ENSG00000272724, PMFBP1, CA5B, ENSG00000278215, ENSG00000271220, ZNF230-DT, AC012103.1, ATL2, ENSG00000226962, ENSG00000258964, AL031666.3, ENSG00000242573, RN7SL169P, SLC15A1, AC006960.2, TRPV5, LOC124901859, LINC02239, RNU6-564P, CCDC85A, C19orf48P,
ENSG00000240131, RNU7-90P, AL096828.2, ENSG00000278151, ENSG00000233708, HYDIN, TAGAP-AS1, OR4K16P, INAFM1, KANK4, LOC102724719, LINC01497, IGLV5-37, AC139493.2, TCF4, ENSG00000227018, ZMYND12, SNORD4A, LINC01745, ENSG00000278922, MIR3681HG, RNF8, ENSG00000275981, RN7SL698P, AC073314.1,
DHRS4L1, ZNF787, ENSG00000271596, ENSG00000258785, ZNF778-DT, LOC101927793, RNA5SP354, TNS2-AS1, AC018766.1, IGHV2-5, FOXI1, CNGB1, ENSG00000257155, RPL17P16, PHAX, TPPP, DDX52, ATP8A2P2, ZNF549, RPL7AP32, GOLIM4, SLC9A8, AL596087.3, P2RY1, AL359710.1,
H4P1, KLK5, RNY1P16, LRRC1, C3orf36, TNFRSF11B, LAMTOR3, TEX41, ENSG00000225808, ENSG00000215296, ATP6V0CP3, AC006372.2, AC023469.1, SF3A3P1, ENSG00000225730, IGHV3-23, GRIK3, AC015849.4, ATP5MC1, AC073283.2, KLHL38, ENSG00000235943, BRS3, AC040914.1, PDLIM4,
AC092611.2, MIR6855, LINC01808, TNK1, RBM12, LRSAM1, MIR3138, MIR4503, AC090971.1, RARS1, RPL17P28, ENSG00000258941, HOXD8, MCF2L2, ENSG00000229485, ENSG00000283321, MIDEAS-AS1, ENSG00000259609, RN7SL225P, ENSG00000279633, GDPD4, CATSPERT, MIR516B1, HERC6, RNU6-172P,
ALG14, LINC01031, AK9, ENSG00000262271, ENSG00000262222, AC091705.1, NEMP1, SNAPC4, ZBTB20-AS5, PRDM5, OR5H4P, PCED1CP, AQP9, AC239799.1, MIR2052HG, SLC38A12, RNU6-727P, RNF208, DBP, ENSG00000267110, RAPGEF6, ENSG00000258668, AKR1C4, OAF, HCAR3,
MTND2P41, AC126773.6, RUMY1, LOC112267969, ENSG00000237514, CICP12, LIN7B, ENSG00000216624, RPL12P36, ENSG00000257271, SYNE1, LINC01990, AC067852.3, MMEL1, H2AC11, FXYD1, RNA5SP388, SMG1P5, RPSAP35, ENSG00000255331, ATP1B2, ENSG00000216523, MTCO1P20, AC002465.1, CHRM4,
ENSG00000228261, NOP16, LOC100419861, AC009779.5, MIR4667, TUBB6, NDUFS4, DNAJC16, DUS2, NEIL2, MRM3P2, DGAT1, LMO7, ENSG00000279360, AC013640.1, AK2, ENSG00000251373, NOMO3, THAP11, RNF213-AS1, MTCO3P11, ZNF143-AS1, TMEM87B, ENSG00000259084, 7SK,
RNU6-905P, ENSG00000270954, TUBA1C, PPIAP32, AFF3, CD226, LINC01537, FAAH, PHETA1, ABCA15P, EIF4BP3, ARHGAP1, ENSG00000234589, SRSF3, METTL2B, RGS2, SKAP1-AS2, ENSG00000230530, ENSG00000229947, TMEM167A, LOC402192, ENSG00000215199, SP4, SERPING1, ENSG00000237555,
AC138028.6, CLEC11A, AL023806.1, ENSG00000269680, LOC124900395, SNAI3, TRAF4, MAGEB3, RPSAP27, AC124319.2, RNF130, EMC6, SRD5A3-AS1, SNORD35B, CCNDBP1, MIR1285-1, MIR4281, ENSG00000253114, AURKB, LINC02123, NPAS1, GFPT1, WDR18, RFKP2, PLA2G4A,
TOLLIP-DT, ZFHX3-AS1, IGDCC4, AL355112.1, RN7SL383P, LINC02389, MECR, FBXL5, ENSG00000225591, RNU6-40P, CCL3-AS1, TIMP3, RNU6-907P, ENSG00000260944, MPP7, HOXA10-AS, FO704657.1, OR3A1, ENSG00000258539, ENSG00000229249, SNORA18, MALL, ENSG00000237970, ENSG00000254497, ENSG00000229820,
UBA7, SNRPGP18, APOL1, MIR548AQ, CEACAM20, ENSG00000273844, SLC10A5P1, ENSG00000235082, AL157937.1, KRTAP10-9, NEK3, CATIP-AS1, AC007029.1, BCAR4, LINC02363, ENSG00000256081, LOC124900883, ENSG00000253290, AC004908.3, ENSG00000258251, CEP57, RNU4-62P, BTBD7P2, RNU7-51P, YEATS4,
UICLM, ENSG00000225795, ZNF8, SNORD82, MTG1, ENSG00000253266, ENSG00000279916, CNIH2, ENSG00000238073, CLCA4, TMEM145, AL844908.1, ENSG00000176222, FANCL, ENSG00000242366, RPL6P10, MCU, PSMB4, AK7, MCM3AP, AP001107.2, ENSG00000250091, ENSG00000257221, AC013731.1, ENSG00000257935,
PHETA2, MCTP2, ENSG00000250538, NUDT16L2P, AC074194.1, TRIM53CP, ENSG00000215297, ENSG00000232117, MAP3K14, FABP12P1, FRMPD1, OR6K3, ENSG00000230641, RN7SL665P, C10orf88B, C3orf62, TNRC6B, ENSG00000232559, CNTNAP5, LINC00939, ZNF552, GGNBP2, ENSG00000270132, ENSG00000270712, Z97192.1,
ENSG00000281071, CDK11B, RN7SKP2, ARL4A, SSBP3P5, DLX3, ICA1L, CRYBG1, RPP25, RFC2, AC099684.3, KIF20A, ENSG00000266076, ENSG00000231296, ENSG00000280151, AP000350.7, LOC101928952, SYS1, ENSG00000283451, MAPK1IP1L, ENSG00000213885, ENSG00000279757, TECRL, RPL21P1, PCOLCE2,
SMIM10L2A, SGSM3, LINC01931, ENSG00000232486, AC018358.1, DNAAF6, APEX2, PLA2G4F, QTMAN-AS1, GDI1, RNU6-1225P, ARK2C, PIGA, RNU6-487P, OR2T7, KDM5B, LINC02360, ENSG00000231328, ENSG00000228112, AL162595.2, MIR593, ENSG00000259585, SNORA9, NDUFAF3, EMSY,
MN1, OR5AK3P, CORIN-AS1, SSR1P2, ENSG00000171570, ENSG00000260411, ENSG00000230562, LINC00857, LOC124900210, MTERF3, SPATA31H1, MIR5691, AC113398.2, ENSG00000254884, CYP4Z1, COL25A1, PECR, ELOAP1, RRP8, AC093227.1, LOC105377043, MAPKAPK5P1, MIR133A1HG, ENSG00000229097, AL591222.1,
ENSG00000253991, AL354694.1, ENSG00000172974, RPL30P9, AUNIP, LOC112268270, RN7SL840P, AKNA, HDAC3, TRAJ29, LOC100421257, MIR8067, ENSG00000271779, ONECUT1, ENSG00000236773, RPL21P51, KCNMB4, ENSG00000234261, ASIC4, DNAJB1, LDHA, ENSG00000277066, RABL2A, RNA5SP38, ENSG00000226036,
ENSG00000270575, CLDN9, LOC124905119, TMEM50B, ENSG00000235829, AC135050.1, IBTK, ANKRD35, OAZ1, RPL21P137, RNU1-72P, AC012065.1, AP003351.1, B3GLCT, ENSG00000254279, AC087311.2, AL033528.2, ENSG00000279068, AL109811.1, ENSG00000258915, ONECUT2, CUBNP1, STX12, ENSG00000277500, DOCK8,
RGS10, ENSG00000214581, AC123905.1, MED29, PEAR1, ENSG00000203647, ENSG00000177822, ENSG00000236790, AC107373.2, NCBP3, HSPA4, ENSG00000269069, DDX12B, VN1R1, LOC105372988, AL354824.1, SP9, AC004672.2, CPT1C, TMPRSS12, RPL31P46, LOC400622, AL031008.1, ENSG00000277718, LOC643307,
XKRX, PSMG3, IFI35, ENSG00000257476, MTMR1, RRAGC, ENSG00000279476, ENSG00000266373, IMP3P1, AL357093.1, SNORD117, MIR15B, AVIL, TRDN-AS1, ENSG00000255704, FGL2, ENSG00000267135, RN7SL638P, ENSG00000268510, INTU, PPIAP56, AC024940.6, ENSG00000257246, ENSG00000242178, LOC124904242,
PCDHA13, ENSG00000241228, RPL7AP77, DNAH8, ENSG00000267174, RPLP1P10, AL031673.1, ENSG00000222438, AC025366.1, HMGA1, PLAA, ENSG00000227835, KTN1-AS1, TARS3, MC1R, AC025252.1, ADSL, ENSG00000267741, LINC00290, FAM174A, RHPN2, U8, MRPS30-DT, RNU6-288P, RPL21P67,
MSTN, AL591686.1, ENSG00000253348, AC004803.1, METTL13, MALAT1, ENSG00000257302, RNU6-906P, METTL3, RN7SL487P, TSPEAR, APOBEC1, TAFA4, C7orf78, NXNL2, AC051619.7, AL109976.1, ENSG00000224459, NFASC, ENSG00000256968, ENSG00000261303, PDE6B, ABCA17P, LOC100419928, HNRNPA1P42,
ENSG00000270591, SLC38A11, KCNQ1OT1, UBE3A, ENSG00000223012, RNY4P29, AC013553.3, EGFLAM-AS5, ENSG00000231170, STMN4, ENSG00000253100, DRC7, SLC33A1, PZP, LINC00376, PRKAR1B, CBX6, RNU1-70P, LOC100420403, PEX16, ENSG00000276706, RCVRN, AC005726.3, PUS10, ENSG00000214020,
AF123462.1, OSCP1, ENSG00000254572, SLC13A5, ENSG00000239253, GRB2, IGFL2, ACTR8, ENSG00000213606, MIR203A, ECT2L, JPH3, ENSG00000259557, AHCTF1, ENSG00000231703, AC066612.2, ACE3P, LSM1, LINC01499, ATRX, SPP2, AC016550.1, MYT1L, AC007485.1, ACTR10,
KCNMA1, PRPF40A, AP001107.3, ITGA9, HSF2, MIR3667HG, SHOC1, TCTN3, ENSG00000257514, CTDNEP1, RPL15P16, AC073321.1, ENSG00000279837, LINC00424, LILRP2, RN7SL870P, H2BC16P, ENSG00000282413, MTCO1P27, SNORD110, LOC101927468, ENSG00000266865, LINC01963, ENSG00000230331, LEPROTL1,
RNU6-358P, SEMA3F-AS1, MIR6752, AL031595.2, OR51R1P, AC012451.1, ENSG00000239486, VPS37C, MIR3144, FPR3, XAGE3, NMBR, POPDC1, ENSG00000233786, ENSG00000225142, AC138466.3, TDH, THG1L, Z85994.1, ENSG00000261461, EMC8, ANKRD34A, SMIM26, AL031716.1, ENSG00000237704,
DDX19B, MON2, AC073578.2, GPSM3, PARD6A, H3P20, COX8CP1, GNA13, LOC100287243, MIR524, ENSG00000270332, LSM12, ENSG00000271385, IFT46, AL138895.1, MIR31HG, PMF1-BGLAP, INSL5, PGLYRP2, ENSG00000259869, NBPF15, AL160004.1, GAPDHP46, TXNRD3NB-1, ALG1L10P,
COL4A5, CMAHP, AC080013.4, CAVIN4, ENSG00000254457, PVRIG, TBXA2R, ENSG00000172014, LINC00362, ENSG00000280166, ZNRF2, RNVU1-22, ACHE, ENPP3, ZNF239, CAPNS2, GSDME, NOC4L, STT3B, DEFB109F, AC096586.2, BRPF3, SMU1, DHRS13, ANP32D,
AP002893.1, LINC00665, ENSG00000174325, ENSG00000259404, DCTN3, AC087235.2, LOC112268162, STEAP1B-AS1, SEPSECS, ENSG00000233021, ENSG00000237259, LINC03107, ZNF778, C10orf88, FAM131B-AS2, FRMD6-AS1, LOC124900322, AC026770.1, ENSG00000268750, TIPE1, ENSG00000225870, AC105271.1, MUC13, NCOA5, RNU5F-2P,
ATOSB, TMBIM4, RDH16, ENSG00000226668, GLT8D2, ENSG00000253971, ENSG00000206702, ENSG00000259753, ZNF814, RHOQ-AS1, RRN3, PIK3CA-DT, TBXAS1, ENSG00000238178, PPP1R13L, AC092354.2, WASHC3, HCFC2, USP32P1, ZNF521, ENSG00000250523, RNU6-89P, FGF20, WAPL-DT, FHL2,
GNAS-AS1, EXD1, ANKRD20A18P, ZNF641, SNRPA, RNU6-1018P, ENSG00000258052, AC067930.1, ENSG00000274503, DCLRE1B, NLGN4Y, SKIC3, Z83851.2, KRT77, SLC16A2, ENSG00000272645, PLEKHF1, LINC02709, BICD1-AS1, AC007292.2, ENSG00000248621, LOC100420775, ENSG00000220734, DCLK2, AL589739.1,
ENSG00000273721, LMAN2, INSYN1, TCAF1, MAPKAP1, ADAMTS16, ERICH3, LINC02167, FRAT2, ZNF584, RPL37P10, RN7SL178P, EDAR, AC079226.2, AC109460.4, AP000894.3, LINC00937, ZNF263, ENSG00000281369, SYNDIG1, RPL11P1, NME1P1, IGHV6-1, MAP1LC3A, ENSG00000269546,
AL158163.1, ENPP5, AC127894.1, AC018926.1, AC073052.2, MCPH1, AC012055.2, DYTN, AL355075.3, ATAD5, ANTXR2, NANS, LINC01875, RNU6-526P, AL031587.3, AL445493.3, RAET1K, GTF2IP14, ENSG00000280451, SNORA74D, FDPSP6, LINC01870, ENSG00000226284, ENSG00000184906, ZMIZ1-AS1,
LINC02153, LGR5, ENSG00000258739, ENSG00000223403, CCDC27, AC097724.1, ENSG00000219703, ENSG00000240673, ENSG00000265593, ENSG00000251254, UTP15, C3orf18, PACS2, AC005160.1, ENSG00000279255, RPL21P93, ENSG00000278979, AL138760.1, ENSG00000276375, LINC01267, ENSG00000283452, SIRT2, ENSG00000236068, BTBD9, ENSG00000271426,
SPC25, ENSG00000244668, FASN, ACLY, AC080129.1, LOC101928796, RSPH4A, AC025171.5, ABHD14A, LINC02118, FABP2, EXTL3, AC100827.4, ABCA2, TMCC2, OR5AL2P, ENSG00000279567, ENSG00000213713, AC005391.1, EPRS1, OR9Q1, KYNU, RNU6-657P, ZNG1E, DNAJB11,
PLCD3, LPAR2, HSPB8-AS1, LINC02018, RPL23AP81, ENSG00000280485, AC009407.1, ENSG00000226242, NXPH1, FAM110B, JDP2, MIR4749, ATP1A4, LOXL4, GFUS, MIR4762, VIT, AC009163.7, ENSG00000238279, CST13P, RN7SL684P, ADCK1, IGHVII-26-2, NQO1, RAB27B,
RPS3AP6, ENSG00000279271, ENSG00000279663, CYCSP2, AC078880.1, LOC105375556, EPHA1-AS1, LINC01494, FAM230J, ENSG00000213604, BX649601.1, UXS1, SNORA36C, HNRNPA3P12, LINC01928, AC233702.5, MAK16, IGF2BP2-AS1, CATSPER1, RPRML, ENSG00000233063, AC116447.1, GCFC2, ENSG00000276426, GAST,
AL354994.1, AFG2A, LOC124906002, SCAND3P1, AL356481.2, UCA1, AL358472.4, COXFA4L3, MAP2, RN7SL104P, YWHAEP7, AC005046.1, SERHL2, AL359532.1, PRICKLE2-DT, ENSG00000224224, ENSG00000254342, ENSG00000214189, MPG, EDEM1, ENSG00000166007, ENSG00000268575, ENSG00000229582, LOC401703, RNU6-436P,
AC117522.2, ENSG00000232068, ODC1, ENSG00000280369, AP003550.1, PRSS37, LOC124905068, ENSG00000278971, CHRD, AC009118.2, JPH2, ENSG00000248824, GCK, MLPH, ENSG00000267519, GANC, C5orf47, ZNF28, ZG16, ENSG00000251026, UBE2FP3, PYURF, SNORA5A, ENSG00000263050, KCNA10,
ENSG00000275839, CHRM3, SNHG26, SOFU1, ANKRD66, AC103409.1, CCDC148, PRDM4, AC011500.3, ENSG00000198857, LINC00365, CKB, SOCS3, ENSG00000224711, MIR449A, SYT3, ENSG00000176882, LARP4B-DT, ENSG00000275645, POU6F1, AC062032.1, SNORD107, CDK1, DYNLL1P6, AC022613.2,
C1QTNF9B, SRRD, SNORD65B, LOC105375610, PAIP2B, AC097501.1, EBF4, MIR3190, EIF2AK3-DT, MIR3156-1, FBXO4, ENSG00000257921, ENSG00000233656, ENSG00000279573, SMPD3, AC093871.1, LOC124902904, RNU7-55P, RNU1-77P, ENSG00000249006, TMEM186, RHEB, LINC00845, AC021016.3, CROCCP2,
ITSN1, LEO1, RN7SL210P, ENSG00000270593, OSBPL5, PLB1, ENSG00000279939, ENSG00000232073, MIR8086, PPM1A, MED9, HDGFL1, PPP2CA, SPATA2L, C22orf39, MS4A18, CEP295, AC104836.1, ENSG00000253852, SLC6A11, PURPL, FGF2, HNRNPCP9, ENSG00000225122, SHLD3,
AC003991.1, DNAAF8, TMEM263, ENSG00000233952, HLCS, YRDCP1, EFCC1, AL353152.1, KYAT3, ENSG00000169093, ENSG00000277188, AC090617.2, ZNF551, ENSG00000228825, DGCR6L, LINC02723, CXCL2, NQO1-DT, SYT12, ARHGEF35, UFC1, LINC02766, MKKS, TTC3-AS1, AP000959.1,
TMEM41B, ZNF76, AL020996.3, RPS3AP1, ARHGEF4-AS1, SMNDC1, ENSG00000258225, DCLRE1C, FOXP1, SERHL, AL591504.1, IGHD1-14, ENSG00000198454, DNAJC15, ENSG00000235857, LNCARSR, ZFP36L2, ENSG00000217805, CREM, MBP, S100A7, ENSG00000242285, PRDX5, LACRT, AC009812.3,
CCND3, MTND5P14, ENSG00000240108, HMG20A, RNU1-124P, ZNF766, WWTR1-AS1, AL358937.1, DNM1L, AC105450.1, GOLGB1, AC005342.1, LOC112268032, WDR87BP, CAMK1, ENSG00000259695, NFILZ, DNAI2, LINC00460, CDYL-AS1, ENSG00000225900, ATE1, ENSG00000271128, SPATA31D2P, SNORD27,
GPSM1, ENSG00000281602, AP001120.1, PLEKHO2, SH3PXD2A-AS1, ATF7IP, ENSG00000236711, CENPM, ENSG00000228703, RPL13P5, TM4SF20, SCUBE2, LYPD6B, OXCT2P1, KIAA1191P1, RNU6-1010P, ENSG00000253921, AL590730.1, RNU6-119P, ENSG00000251537, WIZ, HK1, APAF1, ULBP3, MRFAP1L1,
AC079385.3, BHLHE22, ENSG00000279581, BNIPL, EIF4A1, AL392083.1, GOLGA8A, TRBJ2-6, MROCKI, ENSG00000234265, ENSG00000224256, ISL2, RNU6-883P, LIPT1, NME5, KU-MEL-3, TRBV10-3, AL603832.1, ENSG00000255010, RNU6-279P, AP000864.1, GLP1R, PPEF1-AS1, ENSG00000275381, TBC1D22A,
AKT1S1, NPTX1, ENSG00000251680, ENSG00000188459, GMEB1, RNU6-1337P, AL158207.2, TUBA1A, KLRG2, ENSG00000272865, LINC01168, MUTYH, AC106799.1, SLC35D2, AL590422.1, ACTB, SYBU, RNA5SP497, ERN1, ZNF862, GNG8, ENSG00000270726, STXBP5L, SUCO, THAP7-AS1,
CT70, MIR3681, KRTAP1-4, ENSG00000188314, AC007278.1, ENSG00000256640, RHOU, ENSG00000233825, SIPA1L3, TMEM43, THBS1, OLFM2, RNU1-84P, ENSG00000257912, MYCT1, AC079988.1, NAGS, MIR4276, ENSG00000199480, SPA17, AC119800.1, AC100821.2, RPL3P11, ENSG00000234556, ENSG00000255443,
ATP5MGP7, LOC124900638, AC087721.1, AC108516.1, PIP4K2B, RPS15P5, ENSG00000260234, KANK1-AS1, OR5S1P, ENSG00000261453, FAM86B2-DT, ENSG00000264668, ENSG00000236567, TUBB8P1, VEGFC, PRDX1, AC245519.2, AC109454.2, MIR3151, DNAH11, DRC5, DACH1, MTRES1P2, AC007608.2, SMPD4,
MOK, ENSG00000237451, BOC, MTND5P5, ENSG00000278982, UBE2F, AL445074.1, PROX1-AS1, CYCSP52, RPL23P11, PLPPR5, LOC100421273, AC025566.1, RASAL2, BAX, MRGPRX4, TECPR2, PPP1R3A, LOC100419755, ENSG00000186854, FZR1, RPL31P15, ENSG00000258375, NXPE2, MYL11,
RPS21, LARP1BP1, LOC100422638, MIR1302-3, KREMEN2, RNU7-18P, FLT3, ZNF596, AL592431.2, ZNF56P, HELT, FBXW7, MAP4K3-DT, HHIPL2, MCRIP1, ENSG00000197445, RPL7AP58, ENSG00000227773, IGLC1, ENSG00000225212, AC099499.1, ENSG00000260440, RNU6-975P, CYTOR, RPS6KL1,
PCGF6, LUC7L2, AC027644.3, PSEN1, AC073842.2, PRKCQ, LOC441887, ENSG00000276057, AC013480.1, AC005789.1, ENSG00000216740, SYT13, AC130343.2, LINC01753, UBOX5-AS1, NID1, ENSG00000238156, ENSG00000267261, LINC01980, CNTN2, ZFP62, SNAP91, MSL3, RNF111, ENSG00000277694,
LINC01303, L3MBTL4-AS1, AC008705.2, ADGRL2, NKAPD1, RN7SL583P, NBPF12, ENSG00000279046, ENSG00000250313, RASA2-IT1, LOC101927344, AC007991.3, ENSG00000234724, AL136295.7, CCL5-AS1, RPL23P7, ANGEL1, AC063944.3, ENSG00000225911, AL359851.1, LINC01979, AL355095.1, ANKRD13B, ST8SIA4, MARCHF1,
ENSG00000279296, ENSG00000228305, RNU6-848P, MIR378A, RMND1, LOC100505774, COQ10A, ZNF251, LOC100421023, ENSG00000258026, NOP9, ALDH1A3, RNA5SP77, AC012073.1, GGN, MKNK1, HCAR2, OR4K5, MIR559, ENSG00000261886, DUSP2, KLF16, ADAMTS5, AC027575.2, ENSG00000235332,
ANKLE2, NME1, STPG4, PDIA4, RPL7P12, RN7SL260P, RPS4Y1P1, NRK, ENSG00000237193, MAEL, ENSG00000267245, ARAF, AC034229.4, PLCH1, MTCYBP19, ENSG00000259512, GACAT2, ENSG00000214875, DEFB121, H3P4, PYDC1, ENSG00000223546, RTF2, KLRF2, DHRS4L2,
GEM, SNORD71, RASSF6, ENSG00000260340, LINC01013, LINC00336, ENSG00000243349, SLC25A51P4, GGT5, PKHD1L1, OR52A4P, Z99774.1, SPSB1, ENSG00000251234, RNU5F-4P, ENSG00000267653, TUBE1, BAALC

Factor: AR (androgen receptor)
